Disease: inclusion body myopathy with early-onset Paget disease of bone with or without frontotemporal dementia 2
Species: Drosophila melanogaster
Database: Alliance of Genome Resources disease annotations
Description: An inclusion body myopathy with Paget disease of bone and frontotemporal dementia that has material basis in heterozygous mutation in HNRPA2B1 on 7p15.2.
Identifier: DOID:0111384
Synonyms: IBMPFD2; Inclusion Body Myopathy with Early-Onset Paget Disease with or without Frontotemporal Dementia 2; MSP2; multisystem proteinopathy 2
Parent terms: is a autosomal dominant disease; is a inclusion body myopathy with Paget disease of bone and frontotemporal dementia
Evidence codes: IEA electronic annotation

Associated genes (2):
- Hrb87F (Heterogeneous nuclear ribonucleoprotein at 87F): implicated via orthology, IEA based on HNRNPA2B1 (Hsa)
- Hrb98DE (Heterogeneous nuclear ribonucleoprotein at 98DE): implicated via orthology, IEA based on HNRNPA2B1 (Hsa)
